PRKACG (protein kinase cAMP-activated catalytic subunit gamma)
Homo sapiens, KEA3, ARCHS4.coexp library

Content: genes co-expressed with the kinase across public RNA-seq samples

Co-expressed genes (300):
HMGA1P3, FZD9, FOXD3, NFKBIE, TKTL2, CASP5, ABCG8, LAMB4, SLC22A2, WNT6, CCR8, NAP1L4P3, CRLF2, ACTL7A, KRT18P1, EIF4BP3, TMSB10, STARD5, SPATA19, DPPA2P2, CACNG6, EPO, RPL38, PTCHD3, SOST,
IL4, HDAC1P1, ADRA1B, CCR9, TNFSF9, AMER1, TXNL1, DTX1, BOD1L2, MAGEA2B, COX7BP2, ATF4P4, GAPDH, CCT8L2, MTCP1, PA2G4P2, CXADRP3, CBX3P9, HSPD1P1, MAGEB3, H3-5, TCL1B, IRGC, HK2P1, MOS,
BCL2, CYP2D7, LRWD1, CBX3P4, SNAPC5, GBP7, POM121L10P, SNX33P1, TPD52L3, IFNA7, RIMBP3, COX7BP1, ROPN1B, PFDN2, NTN3, CCL26, MAP4K1, CD70, SPPL2C, XCR1, CD22, DHH, XAB2, ADAD1, BATF,
HDGFL1, WNT3A, NTF3, TLR6, ABCC12, MADCAM1, POM121L9P, CASP12, GPER1, PMS2P11, WNT10A, NOX1, IL20, VDAC1P1, THPO, RPL5P6, MAGEB1, EEF1GP8, PMS2P3, MAZ, DAPL1, IRF6, IFNL3, RRM2P2, IL12A,
PGK2, IGHV3-62, SPACA1, DPPA2, IGKV1-35, H2BC1, MSH4, PHF7, MROH2B, IL7, TNXA, DPPA3P1, EIF4BP6, VHL, KIF2B, VEGFB, UTF1, PDHA2, FGF20, GYS2, ESRRB, ATP5MK, TESC, RBMXL2, CBX3P1,
FGF4, PRL, RBPJP6, CRIPTO3, ADORA2BP1, SOCS5P3, TUBA3C, WNT11, CCL11, KRT18P33, IL22RA2, DNAJB8, GNGT2, WNT9A, SPATA8, CARM1, SUSD3, PRKAG3, ABCD1P4, CCR10, PRKCE, MTCYBP8, ZNRF4, FTH1P21, H3C10,
ABCD1P3, TEX38, CMTM1, MAGEA11, RPL6P27, DNAJC5G, RPL5P11, EFNA2, TSLP, CBX3P5, TSACC, WNT1, RPL35, SHCBP1L, CCDC185, KRT18P3, PFKFB1, TNFRSF17, RPL6P30, SMARCB1, GAPDHP1, PRM2, WNT16, RPL6P29, RPL6P25,
IL19, IRGM, TIRAP, WNT8B, H2BC2P, MCM5, CNTF, ZNF385B, FOXI1, FTH1P10, H2AC1, MEN1, SOCS1, RPS7, UBE2V1P10, SYK, UBQLN3, TRAF6P1, CD80, LDHC, CMTM2, TUBA3D, MSNP1, TUBA3E, PMS2,
TLX1, NEIL3, EBF4, IZUMO4, MAP2K7, ABCD1P5, FANCB, SSX1, PEX12P1, SRSF2, FOXL2, HMGA1P8, PTENP1, EEF1GP5, CBY2, SPEF1, PEX12, RPL35P2, OR10J3, NAP1L1, IHH, CCIN, ACTL9, FGF6, GML,
ADAM30, PPP3R2, BIRC8, MAPK12, KRT18P18, RAD23B, E2F5, SORD2P, HSPD1P10, SLC2A14, FGF16, LTO1, RBPJP2, HNF1A, COX5AP2, ATP5MC1P5, TCP11, SLC22A9, ADRA1D, CALML6, TCL1A, RIMBP3B, WNT8A, ATP6V1G2-DDX39B, CXCR5,
CD40, BMF, EIF4BP8, KRT18P48, TSKS, NAT2, NGF, CYP2C19, DKKL1, ANAPC2, XRCC2, VDAC1P11, PHB2, GK2, ODF1, TNN, RPL35P1, ROPN1, KRT18P38, NRG2, PLA2G3, SPATA31F1, CCL27, RAD51B, HMGA1P1,
FTH1P23, ADRA2B, ACTL7B, HMGA1P2, YBX2, KRT18P29, ACTRT2, ANKRD7, TIFA, BBC3, SERPINA9, KRT18P17, AKR1B1P2, H1-7, FGF21, RFC3, ETV2, H2AX, VGLL4, ATP5MC1P3, ZBTB32, CCER1, RPL5P23, GRP, GSC
